Organism: Homo sapiens
Source: ChEA3 tissue library, liver
Content: genes co-expressed with the factor in samples of this tissue

Co-expressed genes (300):
ENY2, EBAG9, UTP23, LYRM7, TSEN15, MTRFR, CENPC, STK3, ZNF429, DNAJC19, NUDCD2, ATRX, CYP20A1, ZNF480, USP16, COX6C, ANKRD26, SLFN12L, XPA, ARHGAP15, CCDC144BP, CCDC91, CCDC59, CCDC90B, CCDC122,
MRPS28, IMMP1L, PIGP, RBIS, FAM133B, GRIN2B, LEPROTL1, SPINK9, POLR2K, REST, DDX18, RMDN1, ZNHIT3, PEX2, TBC1D32, DEMA1, IFT25, LSM3, ARID4B, PIBF1, VPS29, KRABD5, ZNF568, SRFBP1, BDP1,
POU5F2, ELAC1, NDUFAF6, MRPS18C, CCDC171, ATP5PF, AGGF1, PPIG, MPHOSPH8, RO60, INTU, LCLAT1, THAP6, LSM8, SHPRH, CWF19L2, SCAF11, CCDC169, DPH6, ZBED11, CLN5, ZNF471, CHCHD7, COPS5, ICE2,
ARMC1, COA5, RB1CC1, LLPH, CYP46A1, NDUFB6, ZC3H15, ZNF148, CHD9, RESF1, ANKAR, MSH3, ZNF721, CRIPT, FAM228B, ZNF37A, SRP19, RP11-572P18.1, RP11-749H20.3, RSBN1L, CCDC144A, ZNF585A, GGNBP1, ZNF257, RPP30,
RBM41, SLTM, SMC5, NSRP1, ZCCHC10, CMC1, TMEM35B, CFAP68, ZCRB1, ANKRD36, BTF3L4, MRPS14, PSTK, RAPGEF6, MAPDA, KBTBD3, ZNF292, ZNF253, TEFM, ELOC, COA1, NSMCE2, ZC3H8, MTRNR2L10, OMA1,
ATF7IP, LEO1, FRG1, ZNF791, TBCK, DDHD1, INIP, RPS4XP5, USP8, TIMM21, ZNF829, RPA3, OXR1, NOPCHAP1, GTF2H5, MAB21L3, COMMD1, ZNF708, TIGD1, NSRP1P1, KCNV1, ARL14EP, NDUFB3, GGNBP2, ADAMTSL3,
JAKMIP2, RP11-536C10.3, SDAD1, EPPIN, CCNH, BOD1L1, AL596220.1, CNTLN, MRPL22, PCBD2, ZNF136, TMBIM4, RPS6KA5, BRD10, HSPE1, TRIM33, PDS5B, SLC7A14, SUB1, MTRNR2L8, KGD4, TOPORS, PHAX, ZNF790, CISD1,
SMIM8, AKAP9, CTC-421K24.1, FGF13, RP11-449H3.3, TMC2, DNAJC24, NDUFA12, HDIP1, PGBD2, VPS13B, LSM5, TMA16, RP11-347C12.12, RP11-178C3.1, PLCXD2, SCRN3, RAD50, PHIP, MCEE, RP11-203I2.2, UBE3A, GPN3, AL365202.1, STX8,
ARID4A, OMG, ANKRD36C, KIAA1328, ARV1, N4BP2L2, TXNL1, PCM1, APC, TSTD1, ZNF37BP, TMEM218, C11orf65, IL12RB2, ZC3H11D, UCHL5, COXFA4, PHF3, MTERF3, SP100, EEA1, SEM1, UBXN2B, SS18L2, TMEM236,
C1D, NEMF, EBLN2, FAM161A, AC008565.1, BAZ2B, MRPS33, ZNF233, ZNF85, ZNF426, KMT2E, CDC73, TRMT10C, MTRNR2L11, NDUFC1, TMEM126A, PPP5D1P, COIL, SLC35E3, TMEM232, TAF9B, TMEM126B, RP11-571F15.2, EEF1AKMT1, AGBL1,
CNOT7, LHFPL5, UQCRQ, REXO1L1P, AL023806.1, DDX46, RP11-386I23.1, ZNF430, KATNBL1, ITSN2, EID1, UBE2V2, PGM5P2, RP11-268I9.1, EEF1AKMT2, TNRC6B, CWC22, PDE7A, AP002962.1, SNRNP27, GABPB1, FRG1HP, POFUT3, CYB5R4, CEP97,
PUS7L, RSRC2, ZNF706, CSTF3, TRAPPC2B, NOS1, TEX30, ATAD2B, HMGN5, RGR, HINT1, ISCA2, ZNF800, ZNF7, RP11-254B13.4, SRSF10, MRPL13, GVINP1, PSMA3, SLC9A4, CCDC125, POMP, LSM6, MARCHF7, CCDC66

Transcription factor: TERF1 (telomeric repeat binding factor 1)
